# LOC90784

Organism: Homo sapiens
Source: LncTarD

Positively regulated targets (1):
- BAX (BCL2 associated X, apoptosis regulator): Hepatocellular carcinoma, cell proliferation(+);apoptosis process(-);cell cycle(+); PMID 28651931

Negatively regulated targets (4):
- MMP2 (matrix metallopeptidase 2): Hepatocellular carcinoma, cell proliferation(+);apoptosis process(-);cell cycle(+); PMID 28651931
- MMP9 (matrix metallopeptidase 9): Hepatocellular carcinoma, cell proliferation(+);apoptosis process(-);cell cycle(+); PMID 28651931
- CDK4 (cyclin dependent kinase 4): Hepatocellular carcinoma, cell proliferation(+);apoptosis process(-);cell cycle(+); PMID 28651931
- CCND1 (cyclin D1): Hepatocellular carcinoma, cell proliferation(+);apoptosis process(-);cell cycle(+); PMID 28651931
